ETS1-20019798-JURKAT-HUMAN
Homo sapiens, Harmonizome dataset ChEA Transcription Factor Binding Site Profiles

Study: PMID:20019798
Set type: transcription factor binding site profile
Association: gene-transcription factor binding site profile associations from low-throughput or high-throughput transcription factor functional studies
Measurement: association by data aggregation

Genes (1586):
ATP5MJ, ZNF79, DXO, RABL3, BRMS1, ATF6, POLR3F, CIPC, SEC11C, IPO4, MRPS22, P4HA2, MAX, UBA52, PPP1R11, CCT4, BCLAF1, ZNF484, ERH, LTO1, ZNF343, LAMP1, IFRD2, RPL8, CACNG6,
MKRN2, NXT1, PANK3, ATP6V1F, SDHB, KRR1, DESI2, AP2B1, NTAN1, ZBTB7B, RPP30, MRPL20, DMAC1, SNRPB, KNSTRN, PSMB3, WAPL, RPIA, CCDC28A, ZNF552, SDF4, ELOC, C8orf76, CD2BP2, MRPS31,
STOML1, ZNF420, ZSCAN25, FASTKD1, ZFP91, CCDC174, JTB, NDUFB10, NIP7, SRFBP1, AP5S1, ZCWPW1, LRRC41, SYMPK, PSMB6, KIAA1191, FDPS, AAR2, TNPO3, SUPV3L1, GMPR2, TMEM102, PHF13, TOR1AIP2, HAX1,
RAD51B, WRAP53, NAA15, VTI1A, ACTR6, SHLD1, MARS1, YTHDC1, UBXN1, SNW1, RPP40, SNRPB2, TRIAP1, ATG101, IFRD1, FBXW9, SLC25A19, TMEM214, DCTN5, RAB7A, KLHL18, SETDB1, ZFYVE1, ZDHHC14, LTN1,
HEXA, EMG1, SUPT4H1, RNASEH1, BAX, SUPT7L, DDA1, TOGARAM1, SEC61A1, SH3BP5L, PLEKHA4, ZNF287, KCTD5, RDH11, IMP4, KAT5, ZNF586, UBXN6, RPL23A, PCBP2, ZNF567, CRK, WDFY2, RARS1, MRPL10,
IER5L, NKIRAS1, ZNF331, ZNF573, PROSER3, WASHC3, RBM22, GEMIN6, MCTS1, TRIP4, BLOC1S5, OXSR1, RBM5, NUCB1, ETF1, PSMD4, ZNF776, RPL13, SYT3, C6orf89, TMED9, SIRT2, AHCYL2, AQR, SLC35B1,
MRPL53, ERCC5, MED24, ADSS2, EIF5, YKT6, ZNF554, USF1, CLASP1, SLC25A53, MRPS18B, NUP107, ZNF230, RPF1, BOD1L1, ACP6, MRPS28, BORCS7, UBAC1, HEMK1, TTC32, POLR1H, RAD52, ERF, RPS7,
CIAO1, KIF20A, HMG20A, SUCO, NDUFA13, C1orf159, RBM28, UTP23, ERI3, TOMM40, KBTBD8, USPL1, DMAP1, ZRANB2, PSMC1, GPR108, TOP3B, VPS72, EOLA2, ZNF417, MED23, ZNF213, MTG2, CNPY2, PPRC1,
WNK1, ALG14, GSPT1, SYS1, DIMT1, TMEM147, HINT3, RBL1, BTRC, KHDC4, IFT70B, PEX13, GFM2, ARL16, NPRL2, PPIG, PNN, DHDDS, RNF10, DDX18, CDC25A, DSTYK, MAD2L1BP, PCOTH, SPTBN1,
TRAPPC3, ANAPC15, CLNS1A, USP31, OARD1, NOC4L, U2AF1L4, RPS27, RC3H2, CDK11A, ZNF862, POLRMT, NBR1, NUF2, ZNF408, SCAMP4, PEX3, RPL5, SF3B4, NCBP1, NRDC, ZNF566, VPS41, PRP4K, VPS4B,
ZNF446, PIH1D2, DPP8, SCFD2, DCTN2, NUDCD1, RSBN1, NUMA1, TOR1A, RRAS, FAM32A, PTBP1, REXO1, METTL3, TACO1, LLPH, SMIM12, NAPB, WDR89, CWC25, TMEM109, CCT7, EIF3B, FAM133B, SNX5,
IFT70A, UBXN4, INO80B, ADAT1, RPS11, NELFE, CEP290, TMEM115, PLD3, RPL27, RBM8A, PIGU, IPO7, RPS20, NUP214, BCAS2, LUC7L, FDXR, ZNF527, CSRNP2, ORMDL3, TMEM59, TMEM101, RPL6, MFAP1,
COXFA4, SNRPE, PA2G4, MED19, VCPIP1, TMEM167B, TRMT112, PPP1R12B, SCAMP3, TOMM5, TRAPPC13, BRMS1L, DDX19A, MRPS16, LIG1, HIGD2A, PHB1, SERBP1, DNAJC12, R3HCC1L, PCNP, EIF1AD, EHMT2, WRNIP1, PRKCSH,
FBXO46, DHX38, ABLIM2, GBA1, LINC00235, TTC31, ZNF773, COX17, JRK, ZNF605, DNM1, COX7A2, NOL6, ZNF165, RAB1B, WBP2, ZNF3, GARS1, CNOT1, CYB5D1, COASY, CBX1, TSSC4, VKORC1, SLC35E1,
CCT6B, DLG4, CDC6, ZNF585B, PPP6C, DNAJC7, PNISR, HSD17B12, DPM2, TMED10, NOP53, RAB5C, TRAPPC2B, LZTR1, THAP12, NOP14, PRSS2, ZNF354A, B3GALNT2, MED4, MED29, CCT8, VIRMA, RPLP0, FBXW11,
LDAH, SLC25A32, PIGL, FTSJ1, TPD52L2, RALGAPA2, ZNF133, ECD, WDR12, PSMD8, FKBP1A, PDCD10, TXNDC9, NSUN5, MTFP1, ZNF549, ZNF17, ZFP1, HUS1, RPL32, UBE2V1, ING4, RPA2, ARV1, PSMB5,
TRMT6, BBIP1, SRSF1, CCDC86, MANF, CEP350, PLCG2, INCENP, CDCA8, TBL3, ANAPC5, EXO1, ZNF337, CWF19L1, LRFN3, SNAR-D, ZNF26, CDK5RAP1, ZNF589, DCP1A, UBXN8, CAB39L, MRPL30, CPAP, TIMM10,
ZNF219, PFDN6, GID4, ATP13A1, ZNF416, COX7C, TBPL1, SURF6, TSLIG2, ABT1, ZNF304, WDR53, METTL4, UBALD1, CHM, ZC3HC1, MPI, SLMAP, CMPK1, LCMT1, NBPF1, PIH1D1, CHCHD3, FBXO48, LSG1,
ZC3H10, RBM6, KLHL24, ATP6V1D, TNPO2, SSR2, NELFA, DCPH1, KBTBD7, RETSAT, LTAP1, ZNRD2, LRTM2, RPL14, MRPS10, TIMM13, CEP57L1, CBLL1, TTLL9, STX16, FBXO9, ATP5F1D, UTP11, TRAF7, RPL32P3,
PNPT1, NTHL1, FUZ, TMEM208, SNAPC3, RABAC1, NUP54, VEZT, SLC7A6OS, ATG7, ZNF587, MED6, HIF1AN, DET1, NDUFA3, ZNF354B, ZKSCAN4, DUS2, CCDC117, ZNF548, SCARNA2, ZNF235, UBL5, ZNF175, SF3A3,
UBQLN1, KCTD10, TIMM21, SART1, ACTR1A, TMEM160, RER1, ARK2N, MFNG, EIF2B1, RPS13, RRP15, METTL17, ZNF181, PPCDC, ZSCAN32, INTS4, EMSY, RPS21, EIF2B4, POLDIP2, KIF15, SPTLC1, RPL26, ZNF513,
DHX33, BOLA1, ZBTB6, ZNF251, TBX6, RTN2, CLDND1, MEN1, WRAP73, ARL14EP, HSP90B1, ALKBH8, RAB29, RUVBL1, PIGG, PHKB, ZNF529, CENPP, METTL18, SELENOI, MICOS13, NSUN2, UCHL5, NR1H2, KBTBD6,
MCM10, ALG10, LAMTOR3, C2CD3, ATG4B, ATP5MF, RPS15, ADPRS, ENOX2, CCDC124, ZBTB45, ZUP1, TICAM1, WDR18, C12orf57, ZSWIM8, TIMM10B, CLINT1, E2F4, ACBD5, PCNX3, RBM42, SERP1, KIF11, NUTF2,
POLR2C, ARMC1, TRMT2A, RPS6KB2, EMP3, FIZ1, CCNH, MTRF1, MRPL24, MUTYH, YWHAG, YJU2, RIDA, FAM168A, CDC123, RPS3, SPG7, LEMD2, POLR2J2, USP48, DDX21, FTO, PMS2P3, CHERP, AFTPH,
DBF4B, SNX16, UBL7, MEX3A, KYAT1, ATG4A, PPP1R15B, NANOS2, NDUFS7, CLPTM1L, KLHL20, ZNF25, NUP155, COPE, NOP58, SCAND2P, NFX1, M6PR, THOC1, ITPR1, BOD1, ZBTB38, SRPRB, SRRT, IPO13,
ANGEL2, TMEM245, LNP1, PSMC5, SEC13, HEXIM1, GRWD1, ZBTB11, CCNT2, PGM2L1, EPRS1, TCEA2, DNM1L, ZNF143, ZNF37A, ACAD10, MADCAM1, ZFAS1, DFFA, TMEM250, YME1L1, PPP2R5B, ZCCHC9, SLC35B4, THRAP3,
IRF2, RBM25, DGUOK, TIMM29, SF3B6, NARS1, STK25, PSMF1, FAF1, RBBP5, LONP1, PDCD11, CSTF1, NDC1, ERAL1, TRMT1, RPL3, VMP1, INTS12, ARPP19, PRPF19, FBF1, CD70, DUS3L, MIAT,
NFXL1, SPNS1, CDK5, ZNF691, USP30, COA8, DNAJC16, RPL38, EED, MGST3, PSMB4, DNAJC14, SECISBP2, COA6, NDUFB7, DPM3, ZFC3H1, ERLIN2, LARS1, EFTUD2, HSPA9, GTPBP4, MRPS18C, HSPA13, BSCL2,
INTS1, PSMB7, ADPGK, DERL1, ADO, ZNF689, NDUFV1, ZNF335, RAB18, TARBP2, RPL23, ZNF200, ABHD16A, CCDC90B, PTRHD1, MFAP3, SLC35A5, SLC38A7, PEX12, ABCC5, GTF2H1, WDR75, UQCC1, BDP1, ZNF24,
SSNA1, ZNF84, ZNF345, DDX23, NKIRAS2, ATP5PO, C19orf53, ARL8B, RPL34, RPS16, KATNB1, HSPE1, CCDC22, TMCO1, LAS1L, IWS1, GRIN2D, CHD6, KBTBD4, CUTA, CLPTM1, ARF4, LEO1, CYCS, AURKAIP1,
PCBP1, TUFM, GATB, ZCCHC8, DFFB, CAVIN1, DNAJC19, ZNF782, RPS15A, GOLGA3, DNTTIP2, TMBIM6, SLC38A9, ZBED8L, SNRPC, MVB12A, IPO8, TTC1, UFD1, EIF1B, ZCCHC4, ALG2, NDUFA7, NOSIP, TIAL1,
GTF2H4, UQCRC2, CALM1, IER2, RBM39, TOMM6, SEC61G, GABPA, ZNF394, HBP1, USP5, SRP54, PLEKHA1, RIOK2, PRR14, ATAD3A, VIPAS39, MED27, ZNF584, UQCRFS1, SEC23IP, DNAJC9, XPOT, CSNK2B, CLHC1,
PSMD11, PPIL4, GFUS, C6orf62, TPGS1, MGRN1, TRMT10C, DAXX, NICN1, XRCC5, MRPL3, STK11IP, ZNF14, ZNF837, S100PBP, MRPS23, MRFAP1, HAUS6, TSNAX, GON4L, BMS1, PCM1, MTR, HEATR1, CCT3,
ABI1, FBXL18, AFG1L, ZNF225, PLOD3, PPIL2, PRORP, AREL1, CNOT2, THYN1, PUS3, GIN1, PAGR1, CACTIN, KPNA1, PRPF6, GORASP2, SEPSECS, SART3, CEP63, RBL2, SDHD, PTMA, POLR2K, DRC9,
ZNF45, EIF3K, NME1, NFKBIL1, COPS4, RACK1, TMEM230, CEP97, DDX39A, USP8, PSMA1, FABP2, NAPG, NUP153, TIMMDC1, TPRKB, PRKCI, TBC1D23, WDR36, MFF, COPS2, THAP6, TTC14, ELP6, SWT1,
NCLN, ZNF384, U2SURP, PPP1R13L, WDR5B, RDH14, AP5M1, PDE6D, RPL26L1, MAGOH, PPIL3, MRPS33, CA11, FTL, CCDC59, CAND1, CFDP1, SZRD1, ZNF684, LAMTOR2, SNAPIN, UBAP2, SH2B1, FYCO1, RPS6,
ATP6V1E1, SRCAP, RWDD1, TIMM22, ZNF473, ZNF628, IZUMO1, ZW10, ZFYVE28, ESF1, CCDC51, TMEM43, MRPL13, CLN3, FERRY3, CRTC2, MRPL9, ADCK1, RPL13A, SRSF11, TFEB, XRRA1, MUL1, FKBP15, SUPT5H,
FCSK, PSMD6, DPP9, NAT1, CALCOCO1, CREB3, NCBP2, CHMP4B, ZNHIT3, SGTA, ZNF764, CPEB4, VTI1B, CTF1, ATPAF2, SRPRA, SLC33A1, LMTK3, PPP1R12C, FARSA, LIN37, CAPN10, SGF29, CCDC150, NAT10,
U2AF2, ZMPSTE24, AUP1, ABCF2, KPTN, ZNF2, GPBP1L1, RRM1, UBR2, ZNF613, TMUB2, DHRS7B, UTP3, FBXW7, PANK4, SLC35A1, MCRS1, SSR3, DIDO1, CYSRT1, EIF3D, TRPC4AP, HDAC8, SDHAF3, RPS25,
DHX8, NACA, FARSB, TMEM161B, CALR3, DCAKD, COMMD9, ACP2, ZC3H15, WTAP, ZNF268, WASF1, ZNF542P, RTTN, CIAO3, POLE3, CWC22, DYNC1I2, BANP, NGDN, FBXO31, COPS5, ZNF419, ZNF646, SNX27,
CARM1, RPRD1B, DNAJC25, ZNF451, MAF1, TTI2, DHX30, PDSS2, MTMR9, CDKL3, ING3, FASTKD4, TMEM79, GUF1, ARL6, PAK1IP1, PSMB2, DDX41, SNX3, RPL37, GINS3, CHRNB1, CNOT4, VRK1, AKT1S1,
LCORL, TM9SF4, WDR4, ARSK, LTA4H, RIC8B, GTPBP10, PRPSAP1, CNOT9, SLC30A6, AKAP8, DNAJB12, SMUG1, TDG, ZNF583, ZBTB17, ZNF256, HMBOX1, EXOSC1, MRPL11, CACYBP, CSDE1, LSM10, SNRNP200, DNAJA3,
GAPVD1, MMACHC, RAB8B, SNHG10, RPL29, JOSD2, MRPL21, ACADVL, GHITM, UBE4A, RACGAP1, COG3, TOR1AIP1, KMT2D, SCARNA16, AAAS, DNAJC17, RPS5, RPS19, ZNF747, TAF9, GGA1, AKT2, MAP2K3, CHCHD6,
SPTY2D1, LMAN2, EIF2B5, RBSN, CDK12, C11orf58, TFAP4, SYT5, ELP3, ZNF227, RPL36, PHF21A, TRMO, RPLP2, SF3B2, SEM1, PPP4R3B, CNST, STRIP1, REXO4, DCAF1, BAG6, PIK3C3, RPL24, RNMT,
PGBD4, IFT46, SELENOH, DAAM1, PNKD, MBD1, NDUFAB1, IRF2BP1, SNRPA1, ISY1, TMEM33, EIF2S2, TAMM41, WDR74, CSTF2T, RAB30, EIPR1, MCM3, LENG8, DCAF8, ZFP14, ZNF33B, PRAF2, MYBL1, TERF2,
SNIP1, RBM48, PARS2, TFIP11, RALGAPB, ESCO2, ZNF530, PDE4DIP, COX16, CLPP, MRTO4, ZNF790, MRPL34, CDK8, ZNF169, ZMAT5, ATG4C, SNHG3, GGCX, ECHDC1, EMILIN1, ATG16L1, SLC17A7, SPAG8, SMPD3,
LYSMD1, WBP1L, LSM5, SYT13, CRADD, HARS2, TPR, FIS1, ICE1, GNL3, BIRC5, NOL12, PEX26, COX7B, CLP1, HSPA14, ERP44, RIMOC1, CLPX, HIKESHI, GDAP1, ZNF224, TTBK1, PEX14, XTBD1,
AKIRIN2, DDX47, ZNHIT6, EMC3, NCSTN, ZNF682, SAP30BP, COX14, BAD, EXOSC4, PUM3, ZNF436-AS1, POP4, NECAP2, LETM1, RPL21, CHEK2, ZNF551, PAFAH2, CUEDC2, RB1CC1, SUGT1, UCKL1, SPRTN, UROD,
LAMTOR5, MRPS25, ASB7, MAP3K7, ASB3, IDH3B, CHMP1B, SNHG11, ALKBH3, ZNF571, GUSB, RALBP1, RPL12, VTA1, BICD2, TCP1, DYNC1H1, ZNF260, MED18, ABRAXAS2, PRMT6, PHF23, ACAD9, TOR2A, MRPL19,
PSMD1, RAD1, ZNF580, SMG7, ETFDH, APH1A, RPS3A, AZIN2, CCP110, LARP7, PFDN5, MZF1, COPS8, DPH3, WDR59, EIF3L, SPHK2, UBR4, WDR83OS, NDUFA9, MFN2, UNKL, ZNF599, MRPS15, EIF4E,
LMNB2, PSMC4, SEL1L, DPH7, WDR43, ZRANB3, IFT20, TMEM222, HIPK1, TBP, PES1, SFSWAP, COX4I1, DAZAP1, NR6A1, DHPS, PRKRIP1, TOMM7, SASS6, NRXN2, TAF5, VPS35L, GTF2B, CYB5B, ZNF302,
BET1, ZNF576, ATP6V0B, SNORD1C, STAU1, NDUFB3, FAM222A, PRCC, NDUFS2, NFATC2IP, AP2S1, MTREX, BUB3, UGGT1, ARMH3, INO80E, SMARCAL1, ATXN2L, TUBD1, ORC4, MRFAP1L1, POLR2E, AASDH, CXXC1, TSLIG1,
LOC113230, ZNF500, NRDE2, PAPOLA, TTC33, CTNS, CWF19L2, TMEM87A, TGDS, PNPLA6, MRPL50, RPS23, IPO11, RPL7, RAD18, GEMIN7, C12orf43, SSU72, MRPS11, FBXO38, STOML2, RPP14, WDR24, VPS52, VPS50,
DPH2, CTDP1, PRPF31, OVCA2, PMM2, MED11, POLQ, TMEM209, ATP5MC1, NOS3, PHF12, FBXL15, GSK3A, SAP30, POLR1B, AHCTF1, RNASEH2C, PSMD3, LRRC47, MIR22HG, SKP2, GGPS1, FEN1, ZNF570, SNRPD1,
ZNF148, FMC1, NUP88, TMEM11, TAF11, SCP2D1, TAB3, MAGOHB, RBM41, STX4, NUP58, CYB5D2, CLPB, AP1G1, CNIH4, ZNF546, GSTZ1, TOMM22, ZNF226, ALG10B, CCDC191, FEM1A, WDR7, TRAK2, PRUNE1,
RANBP10, ZNF749, THAP1, KAT7, MRPL47, CEP44, ZNF180, PTPN23, TMED5, KCTD21, SCYL3, CTU1, TMEM39A, ALKBH4, ZNF134, EDEM3, SDCCAG8, RPS14, RPL7L1, PTDSS2, EEF2, ZSCAN22, NOL7, ZNF317, EPCIP-AS1,
UNK, RPL22, PRKCG, NOLC1, MAPKAPK5, RPL9, KRTCAP2, SAFB2, DEDD, ZNF688, PPP1R7, SKA3, HEXIM2, DNM2, PSMA2, WDR77, CCDC47, TSN, MED15, SCRIB, CHD8, IPPK, CTNNBL1, ZNF550, DDX46,
MAEA, ARFRP1, TOX4, SUCLG1, RAB1A, PRPF18, SRRM2, BET1L, RTEL1, CBR4, ZNF32, MAU2, AHCY, UBE2Q1, VAPA, DNAJC11, FBXL19-AS1, CPT1C, MYL6B, TDP2, BABAM1, NAF1, MIGA1, PEMT, RNF121,
RPL11, SIRT6, LYRM7, CCDC77, CCDC146, CDK5RAP2, PDE12, TYW2, PURB, MAP1LC3B, TMEM143, RXRB, MRPL54, ZNF74, HCFC1R1, UTP25, CIAO2A, PLAA, GOSR1, MXI1, DYNC2I2, COQ4, NUP205, RPS26, CCNL1,
PSMC3, HBS1L, AIMP1, BLZF1, MTOR, SDR39U1, EXOC4, AP2M1, UBR1, TRIM41, SNRPD3, EXOSC6, RNASEH2A, ZNF460, AIRIM, MRPL12, KLHDC3, DARS2, RANBP2, SSBP1, USP16, GFM1, ARMC5, DGAT1, POLK,
N4BP2L2, RPS12, TRMT10A, ZNF277, NUDT9, CAPG, EIF3F, DNAAF10, COPS7A, GPS2, HSPH1, CFL1, JMJD4, ZNF518A, C1D, SEC22B, MRPL42, CTDSPL2, PRKAB1, ST3GAL2, RPS9, ZNF569, TSFM, RTF2, EDEM2,
CLTC, GTF3C2, API5, CEP162, MRPL44, SPC25, FAM76B, TMEM248, SIPA1L3, FNTB, SF3B5, DPAGT1, BCAT2, AURKC, SEC24C, IK, TRUB1, CCNT1, TMEM94, ZMAT2, RAB5IF, STXBP5, SLX4IP, ZNF815P, ZNF565,
SIRT4, SMCR8, GPKOW, ACOX3, ZNF846, ZNHIT2, TUT1, CDC26, ARL4D, HACD2, PSMD7, CCAR2, BUB1B, NCDN, CLEC16A, OPA1, CDK19, THAP11, CPEB3, PSME3, CARS1, RNU6ATAC, ZNF444, ZNF696, ZC3H11A,
MRPL1, ASXL1, SLIRP, PEF1, BRF2, SETMAR, ZNF211, SCAND1, SLC25A44, GTPBP3, METTL26
